DGIdb Drug Targets 2026
Organism: Homo sapiens
Source: Harmonizome
Sets of proteins targeted by drugs by data aggregation

ILOPROST TROMETHAMINE: PTGIR
COMPOUND 41 [PMID: 35436124]: WDR5
DELPHINIDIN: KDR
  An anthocyanidin cation consisting of benzopyrylium with hydroxy substituents at the 3-, 5- and 7-positions and a 3,4,5-trihydroxyphenyl group at the 2-position. It is a plant pigment resposible for the colours of the plants of the genera Viola and Delphinium. (Chemical Entities of Biological Interest Ontology, CHEBI_28436)
[125I]SHU9119: MC3R, MC4R
ACLIDINIUM BROMIDE: CHRM3
MELANOMA VACCINE: MLANA, PMEL, TYR, CSF2
CASPOFUNGIN ACETATE: GSC
PHENPROCOUMON: STX4, EPHX1, VKORC1, PPARA, CYP2C19
BS-181: CDK7, CDK2
5-(N-METHYL-N-ISOBUTYL)AMILORIDE: MPHOSPH8, KCNH2, CYP1A2, CYP2D6
LUMATEPERONE: PPP1R1B, SLC6A4, HTR2A, DRD2
BMS-820132: GCK
AES-103: HBB
MESORIDAZINE BESYLATE: HTR2A, DRD2
[3H]LSD: HTR6, HTR7, HTR2B, HTR2C
AZD-4769: EGFR
S-14506: HTR1A
[125I]OREXIN A (HUMAN, MOUSE, RAT): HCRTR1, HCRTR2
CORTISONE ACETATE: CYP3A7, NR3C1
  A corticosteroid hormone that has formula C23H30O6. (Chemical Entities of Biological Interest Ontology, CHEBI_3897)
PENTAMIDINE: KCNE2, KCNE1, IL1B
  A diether compound consisting of pentane-1,5-diol with both hydroxyls bearing 4-amidinophenyl groups. (Chemical Entities of Biological Interest Ontology, CHEBI_45081)
AMG-820: CSF1R
CHEMERIN: CMKLR2, CMKLR1
ORG 214007-0: NR3C1
OBINUTUZUMAB: MS4A1, TP53
ACT-1016-0707: LPAR1
SELEGILINE HYDROCHLORIDE: MAOB, POLI
[18F]ET-1 (HUMAN, MOUSE, RAT): EDNRA
COMPOUND 3A [PMID: 12238936]: FDFT1
Β-CATENIN: TCF4
COMPOUND II [PMID: 21329883]: IKBKE, TBK1
